Organism: Mus musculus
Source: Mouse Genome Informatics, Mammalian Phenotype annotations of single-gene genotypes

Genes whose perturbation gives this phenotype (4):
- Actc1dt (actin, alpha, cardiac muscle 1 divergent transcript): Actc1dt<tm1Kwan>/Actc1dt<tm1Kwan> PMID:30832495
- Pycr1 (pyrroline-5-carboxylate reductase 1): Pycr1<em1Zhob>/Pycr1<em1Zhob> PMID:36495058
- Tmem11 (transmembrane protein 11): Tmem11<em4Gpt>/Tmem11<em4Gpt> PMID:37286744
- Vgll3 (vestigial like family member 3): Vgll3<em1Nakm>/Vgll3<em1Nakm> PMID:36754961

Further genes annotated to more specific terms (23):
Mff, Tsc2, Olr1, Ngfr, Adora3, Vwf, Gsk3b, Dusp6, Bbc3, Fcer1g, Tmlhe, Alkbh7, Sstr2, Mmp9, Mapk14, Pla2g10, Becn1, Cd44, Mapkapk2, Npr1, Ppif, Masp2, Pla2g5

Phenotype: decreased susceptibility to myocardial ischemic injury
less severe response, such as decreased incidence and/or size of necrotic tissue, to lack of adequate blood flow resulting from trauma or disease, to support the normal functioning of the myocardium compared to controls
Identifier: MP:0031216
Synonyms: decreased susceptibility to myocardial ischaemic injury; increased resistance to myocardial ischaemic injury; increased resistance to myocardial ischemic injury; reduced susceptibility to myocardial ischaemic injury; reduced susceptibility to myocardial ischemic injury
Parent terms: is a decreased susceptibility to injury; is a abnormal response to myocardial ischemic injury
Child terms with annotated genes: decreased myocardial infarct size (26)
